Organism: Homo sapiens
Source: Enrichr library Enrichr Users Contributed Lists 2020
Set type: gene lists contributed by users
Resource: https://maayanlab.cloud/Enrichr

Genes (458):
AAGAB AAK1 AAMP ABCD3 ACADSB ADIPOR1 AFTPH AIG1 AKTIP ALDH1A3 ALG13 ALG2 AMN1 ANKRD52 ANXA5 AP1B1 AP1M2 AP3D1 APH1B APIP APLP2 APOO APPL2 ARF1 ARF3
ARF4 ARFGAP3 ARHGAP29 ARHGDIA ARHGEF38 ARL1 ARMCX3 ATG4A ATP6AP1 ATP6AP2 ATP6V0C ATP6V1G1 ATP8A1 ATPAF1 ATXN10 BCCIP BICC1 BMPR1B BSDC1 C1GALT1C1 CACNA1D CACNA1G CADPS CALR CAMLG
CANX CASK CCDC47 CCNC CDC50B CDK17 CDS1 CHID1 CHST10 CISD2 CLDN7 CLDN8 CLPTM1 CLTC CNNM2 CNOT6 CNPY2 COG1 COLEC12 COPA COPB1 COQ6 CPE CPEB4 CRELD2
CRYL1 CRYM CUL7 CYB561D2 CYFIP1 CYFIP2 CYP39A1 DCAF7 DDB1 DDOST DEGS1 DHPS DHRS13 DICER1 DNAJB9 DNAJC25 DNAJC25-GNG10 DNAJC3 DNASE1L1 DOLPP1 EAF1 EAPP EARS2 EID1 EIF2AK3
ELAVL1 ELMO2 ENOPH1 ENPP4 ENPP5 ENTPD5 EPB41L4B EPHA10 EPHX1 EPM2AIP1 ERLEC1 ERP44 EVI5L F3 FAF2 FAM117B FAM120A FAM171B FARP2 FARSA FBXL5 FBXO22 FBXO25 FBXO28 FDX1
FGFRL1 FICD FKBP1A FKBP1C FLNB FOLH1 FOLH1B FOXA1 FSTL1 FUCA1 FURIN GABRG3 GALNT11 GALNT3 GBF1 GCLM GDI1 GFPT1 GLB1 GLRX5 GMPPB GNB1 GNL3 GNPTAB GOLGA2
GOLGA5 GORASP2 GPR137B GPRC5C GSC GSK3A GTF2A2 GTF3C1 GULP1 HADHB HAGH HDAC8 HDLBP HERC3 HIBCH HIVEP1 HM13 HNRNPH2 HOXB13 HOXC4 HOXC6 HOXD8 HS2ST1 HSD17B12 HSP90AB1
HSP90AB3P HSP90B1 HSP90B2P HSPA5 HSPA8 HSPA9 HYOU1 IBTK IGSF8 IMMT INTS7 IPPK ITFG1 JAG1 JKAMP KCNG3 KDELR1 KIF21A KIF3A KIF3B KIF5C KLC2 KLHL12 LACTB LAMP2
LARP1B LDLRAP1 LONP2 LPGAT1 LRP11 LRRC59 LRRIQ1 LRRN1 LRTOMT LYSMD2 MAEA MAGED1 MAGT1 MANEAL MANF MAOA MAP2K1 MAP3K5 MAPKAPK5 MCTP2 MED29 MFSD6 MIA3 MLH1 MLX
MPV17L2 MRPL49 MSTO1 MTCH2 MTERF1 MTHFS MTX2 MYO1B MYO5A NAA35 NAALADL2 NACC1 NCOA1 NDFIP1 NDRG3 NDUFB4 NECAB3 NEDD4L NIPA1 NIPA2 NOL7 NPEPPS NRP1 NSF NUCB2
NUDT16L1 NUDT9 NVL OCIAD1 OTUB2 P4HTM PCSK6 PDCL3 PDIA3 PDIA4 PDLIM5 PDSS2 PDXDC1 PDXDC2P PEX11A PEX11B PEX7 PFN2 PHF12 PHKB PIGH PIGT PIP4K2C PITPNA PLEKHB1
PLEKHB2 PMEPA1 PNPO POMGNT1 PPA2 PPP3CA PRDX2 PREPL PRKAA1 PRKAR1A PRKD1 PRMT6 PRRC1 PRRG2 PRRT3 PSAT1 PSMC4 PSMD14 PTPN23 PTS QDPR RAB10 RAB11A RAB18 RAB1A
RAB39B RAB3A RAB6A RAB6C RAB6D RABL3 RANBP9 RASEF RBKS RBM45 RDH11 RDH14 RDX RERE RHBDD2 RHPN2 RHPN2P1 RNF10 RNF144A RNF41 RNF5 RNPEP RPN2 RUNDC1 SACM1L
SAMD5 SAR1B SCAMP2 SCCPDH SCFD1 SCOC SDF4 SEC13 SEC16A SEC22B SEC23B SEC23IP SEC24C SEC24D SERAC1 SERGEF SERP1 SEZ6L2 SGPP1 SHOC2 SKP1 SLC10A7 SLC17A5 SLC1A4 SLC23A2
SLC25A17 SLC25A44 SLC27A2 SLC30A5 SLC35A3 SLC35B1 SLC35E1 SLC39A6 SLC39A9 SLC46A1 SLIT1 SMAP1 SMG5 SMPD1 SNRNP27 SNURF SNX1 SPATA2 SPCS1 SPCS2 SPOCK1 SPON2 SRP14 SRP54 SRXN1
SSTR1 STEAP1 STEAP1B STEAP2 STX19 STXBP4 SURF4 SVIP SYNGR2 SYT17 SYVN1 TAF13 TAOK2 TBC1D22B TBC1D4 TBC1D9B TCP1 TCTA TCTN1 TFG TJP1 TLE1 TLK1 TM9SF1 TMBIM6
TMC4 TMED10 TMED2 TMED7 TMED7-TICAM2 TMEFF2 TMEM138 TMEM17 TMEM179B TMEM214 TMEM217 TMEM217B TMEM45B TMEM59 TMEM87A TMEM9B TOLLIP TOMT TOP1 TP53BP1 TRAPPC10 TRIM62 TRNT1 TRPC4AP TSG101
TSPAN31 TTC8 TWF1 TXNDC15 UBE2E3 UBE2Z UBFD1 UGGT2 UNC13B UNC50 UPRT USP32 USP6 USP9Y UTP18 UTRN VAMP7 VBP1 VCP WASF3 WBP2 WDR44 WRNIP1 WSB2 XPO6
YIPF2 YIPF3 YRDC ZC3H14 ZFAND6 ZMPSTE24 ZNF235 ZNF467

Gene set: FOLH1-co
